Ascending Vasa Recta Endothelial Cell (id:49)
Homo sapiens, Enrichr library HuBMAP ASCT plus B augmented w RNAseq Coexpression

Set type: marker genes of a cell type
Resource: https://hubmapconsortium.github.io/ccf-asct-reporter/

Genes (101):
- GIMAP5 (GTPase, IMAP family member 5)
- LILRB5 (leukocyte immunoglobulin like receptor B5)
- IGKC (immunoglobulin kappa constant)
- CD34 (CD34 molecule)
- EMCN (endomucin)
- SHE (Src homology 2 domain containing E)
- IGKV1-5 (immunoglobulin kappa variable 1-5)
- CCL14 (C-C motif chemokine ligand 14)
- FCGR2B (Fc gamma receptor IIb)
- CCL21 (C-C motif chemokine ligand 21)
- TNFSF10 (TNF superfamily member 10)
- JCHAIN (joining chain of multimeric IgA and IgM)
- CD209 (CD209 molecule)
- SCARF1 (scavenger receptor class F member 1)
- CLEC10A (C-type lectin domain containing 10A)
- TMEM176A (transmembrane protein 176A)
- IGHM (immunoglobulin heavy constant mu)
- IGHV3-23 (immunoglobulin heavy variable 3-23)
- GIMAP7 (GTPase, IMAP family member 7)
- IGLV1-40 (immunoglobulin lambda variable 1-40)
- IGLV1-44 (immunoglobulin lambda variable 1-44)
- CSF1R (colony stimulating factor 1 receptor)
- GIMAP6 (GTPase, IMAP family member 6)
- CD36 (CD36 molecule (CD36 blood group))
- IGLL5 (immunoglobulin lambda like polypeptide 5)
- WDFY4 (WDFY family member 4)
- HLA-DPA1 (major histocompatibility complex, class II, DP alpha 1)
- VWF (von Willebrand factor)
- HLA-DPB1 (major histocompatibility complex, class II, DP beta 1)
- IGLC2 (immunoglobulin lambda constant 2)
- IGHV1-18 (immunoglobulin heavy variable 1-18)
- PECAM1 (platelet and endothelial cell adhesion molecule 1)
- CMKLR1 (chemerin chemokine-like receptor 1)
- C1QA (complement C1q A chain)
- SIGLEC1 (sialic acid binding Ig like lectin 1)
- IGHG4 (immunoglobulin heavy constant gamma 4 (G4m marker))
- FGD2 (FYVE, RhoGEF and PH domain containing 2)
- FCGR3A (Fc gamma receptor IIIa)
- IGKV3-15 (immunoglobulin kappa variable 3-15)
- IGLV3-1 (immunoglobulin lambda variable 3-1)
- IGKV3-20 (immunoglobulin kappa variable 3-20)
- C1QC (complement C1q C chain)
- ARHGEF15 (Rho guanine nucleotide exchange factor 15)
- MRC1 (mannose receptor C-type 1)
- IGKV1D-39 (immunoglobulin kappa variable 1D-39)
- CD163 (CD163 molecule)
- GIMAP4 (GTPase, IMAP family member 4)
- C1QB (complement C1q B chain)
- LILRB2 (leukocyte immunoglobulin like receptor B2)
- IGLV2-8 (immunoglobulin lambda variable 2-8)
- STAB1 (stabilin 1)
- LYVE1 (lymphatic vessel endothelial hyaluronan receptor 1)
- MS4A6A (membrane spanning 4-domains A6A)
- IGLV1-47 (immunoglobulin lambda variable 1-47)
- IGLV2-11 (immunoglobulin lambda variable 2-11)
- MYH11 (myosin heavy chain 11)
- TYROBP (transmembrane immune signaling adaptor TYROBP)
- IGLV3-19 (immunoglobulin lambda variable 3-19)
- PLVAP (plasmalemma vesicle associated protein)
- IGHV3-7 (immunoglobulin heavy variable 3-7)
- VSIG4 (V-set and immunoglobulin domain containing 4)
- TMEM176B (transmembrane protein 176B)
- IGHV5-51 (immunoglobulin heavy variable 5-51)
- IGHG1 (immunoglobulin heavy constant gamma 1 (G1m marker))
- CSF2RB (colony stimulating factor 2 receptor subunit beta)
- DNASE1L3 (deoxyribonuclease 1L3)
- GJA4 (gap junction protein alpha 4)
- MS4A4A (membrane spanning 4-domains A4A)
- IGHG3 (immunoglobulin heavy constant gamma 3 (G3m marker))
- IGHA1 (immunoglobulin heavy constant alpha 1)
- CD93 (CD93 molecule)
- CCL19 (C-C motif chemokine ligand 19)
- CLEC1A (C-type lectin domain family 1 member A)
- IGLC1 (immunoglobulin lambda constant 1)
- IGHV3-15 (immunoglobulin heavy variable 3-15)
- MMRN1 (multimerin 1)
- MPEG1 (macrophage expressed 1)
- RNASE6 (ribonuclease A family member 6)
- CXCL9 (C-X-C motif chemokine ligand 9)
- IGHA2 (immunoglobulin heavy constant alpha 2 (A2m marker))
- IGLV3-21 (immunoglobulin lambda variable 3-21)
- IGKV4-1 (immunoglobulin kappa variable 4-1)
- CLEC14A (C-type lectin domain containing 14A)
- IGKV3-11 (immunoglobulin kappa variable 3-11)
- FGL2 (fibrinogen like 2)
- RAMP3 (receptor activity modifying protein 3)
- SELP (selectin P)
- IGHV3-21 (immunoglobulin heavy variable 3-21)
- IGLC3 (immunoglobulin lambda constant 3 (Kern-Oz+ marker))
- IGHG2 (immunoglobulin heavy constant gamma 2 (G2m marker))
- F13A1 (coagulation factor XIII A chain)
- FOLR2 (folate receptor beta)
- CPA3 (carboxypeptidase A3)
- ADCY4 (adenylate cyclase 4)
- HLA-DRA (major histocompatibility complex, class II, DR alpha)
- GIMAP8 (GTPase, IMAP family member 8)
- IGHV3-33 (immunoglobulin heavy variable 3-33)
- NOTCH4 (notch receptor 4)
- MS4A7 (membrane spanning 4-domains A7)
- FPR3 (formyl peptide receptor 3)
- TPSAB1 (tryptase alpha/beta 1)
